Set: Adenocarcinoma
Species: Homo sapiens
Database: Harmonizome dataset HuGE Navigator Gene-Phenotype Associations
Description: A carcinoma that has_material_basis_in abnormally proliferating cells, derives_from epithelial cells, which originate in glandular tissue. (Human Disease Ontology, DOID_299)
Set type: phenotype
Association: gene-phenotype associations by automated GWAS curation
Measurement: genetic association by text-mining

Genes (934):
TEX14, IL10RB, SP1, B2M, DKK3, UGT2B4, ITGA7, PIK3CD, ABL1, SLC19A1, VDR, RET, CCND1, FANCD2, RGS6, EPHA6, PTPN13, IRF4, RAD50, HPC3, MAP2K1, FANCL, PERP, SPTAN1, POMC,
BAK1, IL15RA, LIG3, BCL2L1, MIR196A2, ALK, DIRC3, CYP3A5, GEMIN4, AURKA, ABCC4, NAA25, KLK3, IL4, EZH2, RPS6KL1, PIK3C2A, ASCC1, ADH4, TCEAL6, RRM2, NAT2, CTSB, XXYLT1, TP53INP1,
ERCC6, MST1R, GH1, MROH9, POLI, IRGM, ASCC3, MEOX2, CASP10, MIR26A1, JUN, PTPN11, BHMT, MGMT, SSTR5, PMS1, STK11, MSH5, PRKAA1, MAOA, LUM, ADCY5, KLF12, CYP2C18, AGTR2,
VPS13C, AMACR, DHFR, THBS1, DKK2, RGS5, NOD2, EPAS1, ROS1, CYP1A2, FKBP5, PPARA, IGF2, E2F1, GJA4, CYP39A1, TOPBP1, PIK3CA, TUBG1, MIR196A1, HLA-C, ALDH1L1, CBS, HTR1A, PPARG,
FOXC1, NFE2L2, EFNA1, RMI1, RBL1, KCNJ11, USP1, IDE, FUT2, NCOA2, CDKN2B-AS1, CAPN9, NUDT1, CD83, VEGFA, EPHA5, DCK, RASSF8, ARNT, SKP2, CD48, ATP1B1, THBD, MIR30A, LATS1,
KARS1, ETV1, VPS37B, CBFB, GSTT1, BMP2, PDCD5, SNW1, NQO1, XRCC1, CASP4, GGH, MCL1, MIR423, PRSS1, DICER1, RAD51C, CASP8AP2, SELENOF, MYO9B, IGF1, PIK3AP1, MYCL, XRCC5, HRAS,
SCD, TSPAN8, LIG1, ABO, CASP5, ARID4A, CYP19A1, CYP17A1, SHBG, GSS, KRAS, FCGR3A, GSTM3, SLC6A3, SPINK1, MLST8, MIR20B, PTPRD, MIR27A, BTNL2, H19, ABCC8, TDG, MARK1, IGF1R,
ERCC3, ADGRG6, PKHD1, IL17A, FANCG, VPS35, FPGS, ACCS, FUT5, CCR5, WRN, CCND3, ADH7, LAPTM4B, IFNGR1, CDC25C, SULT1A2, MMP13, CASP2, EMSY, HHEX, PIK3CB, KIF26B, FANCA, CCNA2,
GUCY2D, PRSS2, MAPK8IP1, IL37, RGS11, BAX, PRKDC, ADH1B, SLC10A2, GSTM1, PPARD, EPHB2, NFKBIA, TCF7L2, PSMA4, MIR30C1, TIMP2, NOTCH2, TLR1, ADAMTS9, MET, CHRNA9, HDAC9, ANKS1A, IL2,
SSTR1, LTA, NME2, EPHA4, IGFBP3, DROSHA, F5, TP63, CHCHD2P9, DLST, AGO1, TIMP4, GPX2, ZBTB2, CCNH, IL23R, MFSD2A, IFNGR2, IGF2R, PDGFRB, RFC1, ABCC5, GPX1, SLC52A3, PRRC2A,
ACVR1B, ENO1, ABCC3, MYD88, IL17RB, MSH2, PMS2P3, CDC123, SMAD6, HIF1A, BARX1, CDKAL1, ZFAND6, DUSP9, FGFR4, ARID2, FGFRL1, VPS4B, SEL1L, AKAP9, BRCA1, MYC, CMPK1, KIT, TRIM46,
CYP2C19, FAF1, EXO1, LTF, MMP7, CHRNA5, CAMKK1, CD44, IL6, CFTR, GNAS, VPS37D, TAP2, TRPV6, ERBB3, CLK2, BUB1B, NPY, PADI4, CHEK1, MIR219A1, ATP7B, RPTOR, GSK3B, ZBTB20,
RPS6KB2, EPHA7, NFKB1, ZNF407, LAMA5, CDC25A, FUT1, GART, GHR, SMAD4, MIR608, TLR9, FANCF, TCN2, HPCX, RAD54B, SIK3, PTCH1, THADA, SFXN5, IFNG, TGM5, FASLG, MADD, EGF,
IL12B, HYKK, HSD3B1, MUTYH, MIR124-1, MS4A6A, PRKAR1A, ELAC2, HLA-DQB1, IL1B, PPP1R13L, SMC1B, DGCR8, HYAL2, SULT1A1, THSD7B, ADAR, CFLAR, EPHX1, SLC28A3, MMP10, BICD1, PPP2R5C, FOXP3, CTNNB1,
VPS41, ERBB4, LSP1, ATG9B, ARID1B, TGFBR2, TNFRSF10A, AKR1A1, AKT2, AMOT, PPP2R5E, GHRHR, NALCN, TUBB6, BARD1, SLC6A18, MRGPRX4, XPC, RGS2, GHRH, HSPB1, TNFRSF1B, IRS4, UGT2B17, SLC22A3,
CHRNA3, LIG4, GPANK1, CDKN2B, RAD18, NRP1, JAK2, TYMS, CYP1A1, REV3L, FGFR1, MIR631, MBD2, PRKCA, FANCE, CARD8, NRAS, FYN, SLCO1B3, PRKAB1, GRIK1, JAZF1, ABCB11, PIK3CG, COL18A1,
IL12A, ELMO1, ERCC1, INPPL1, TGFA, SART1, PDGFRA, MUC1, PPP2R1A, ATXN2, FOS, TXNDC5, MIR492, SULT1C2, CDH8, CASP6, DCAF12L2, HOXB13, WWOX, PPP2R1B, FLT1, HSD17B4, EPHA3, PPARGC1B, MSH6,
MMS19, CCNB1, IDH1, FEN1, MANBA, POLE, CDK4, UGT1A4, IL15, MYH11, APEX1, MIR604, CYP2E1, CYP24A1, DCTD, ARID1A, SELE, ALOX12, ADH1C, CHST5, CDA, CDK5, SSTR2, SAXO1, ABCB4,
UBE2N, HAPLN1, MRE11, NR4A2, EPX, CASP1, HHIP, PON1, IKBKB, HSD3B2, HP, CXCR1, DIDO1, KLF6, BID, HMOX1, MSLN, BLM, REV1, POLN, CTHRC1, HMGA2, AKAP10, CLPTM1L, NOD1,
TCEAL9, LEP, MMP12, SELENOP, ZBED3, CASP8, XPA, DAD1, WFS1, DKC1, GPSM2, CASP7, PLCH1, CYP2B6, DDX20, IL18RAP, PTPRG, PDE1C, VPS13A, POLR2H, GSTP1, TGFBR1, TP53BP1, RB1, HFE,
RANBP2, FANCM, NR1I2, MTHFD1, PTPA, CCNA1, MTRR, AHRR, EIF3A, TERT, ROCK1, ATG12, CX3CR1, MSR1, CDKN2A, BRIP1, SIPA1, FUT3, RAG1, ATG2B, AGMO, AR, EEF1A2, RBMS3, CD14,
SMC6, CHRNB3, RRM1, CCL5, POP1, BACH1, TOX3, CDKN1A, POLQ, MIR499A, DEFB104A, PIK3R1, MEN1, HLA-DQA1, GSTM5, EPHB6, CDK6, PLCE1, ITGA2, VCP, CAPN2, CRTC1, CCL1, EHMT1, MIR9-3,
SOD2, BRAF, IL7R, MAP3K1, ALDH2, SERPINA1, PAK2, RB1CC1, CAT, PWAR1, PPP2CA, AKT1, MLH1, TREX1, IRS2, UGT1A1, FOXF1, CDKN1B, CSK, MYH1, ESR1, PTGS2, AGO2, IGF2BP2, RAD52,
MC1R, CCN2, NBN, EPHA8, RNASEL, CYP1B1, CXCR2, PRKN, CDH12, IL22, ERBB2, UBR1, NIN, PLK2, ATF1, PHLDA3, SLC28A2, HLA-DRB1, XPO5, MAP2K4, BCL2, DNAI7, DOCK2, ICOS, HNF1B,
SLC2A1, PIN1, INSR, PAK6, GSTZ1, GPX3, GSTCD, IL6R, GCLC, SLC28A1, VTI1A, DNMT3B, PIK3C3, MIR106B, MIR29B1, VPS54, TNFRSF1A, RAD54L, AXIN2, GSTO2, RAD23B, SBF2, PDCD6, AGER, KCNQ1,
XRCC4, HORMAD2, MTHFR, KLF14, TYR, IL5, BCL11A, RAD51, GCKR, SMAD7, IL12RB2, RAN, KLK2, PSCA, GLI1, MAP1B, TOP1MT, GPX4, IL1RN, ABCB1, HAVCR2, MMP2, RAD51D, JAK3, ADAM19,
S100A1, ABCG2, LHX4, TMPRSS11A, PTEN, CYP2D6, TLR6, FUT6, MTMR3, CASP9, GSTA1, YTHDC2, APC, RASSF1, SEM1, MIR25, CYP2C9, LIN28A, GLT1D1, FOXL2, BRCA2, FAM13A, CSTA, CYP3A4, PRC1,
FANCC, CHD1L, XRCC2, DGKB, CLOCK, SLC23A2, ERCC4, ADIPOQ, GSTA4, PTGS1, TNFRSF6B, IRS1, GHRL, ZNF624, POLB, ALDH4A1, FBXW7, UGT1A8, PTGIS, CASP14, PALB2, MAPK1, SMAD2, IL18, AXIN1,
EHMT2, HELQ, SSPN, IL2RB, SELP, SLC35D2, CDK7, PHKB, MSH3, EPHB3, SLC23A1, ZNF24, CYP2A13, SNCAIP, EPHB1, ALOX5, SFTPA1, SUMO3, TAFA5, HLA-E, HUS1, UGT1A6, AHR, ANKRD62P1-PARP4P3, FGFR3,
ELF3, PRKG1, RXRG, POLR1G, TLR4, CHEK2, VHL, IL3, CYP2A6, INHBC, MMP9, XRCC6, CRP, EXOC2, MMP14, MIR149, HSD17B1, RAB4B, SLC22A16, GPC5, BCL2L11, FHIT, KEAP1, ENG, ATR,
DOCK7, CD274, SPINK7, SLC29A1, ANGPT1, ATG5, PIWIL1, TIMP3, MCPH1, TNF, NR4A1, GSTA2, GPAM, IL1A, TSC1, CHRNB4, GTF2H3, MDM2, BMP4, EPHA1, TNC, IRAG2, VPS13B, CRY2, TSC2,
PMS2, SLCO2B1, IL10, DUSP23, CYP11A1, DNMT3A, CYP27B1, IL12RB1, NRIP1, MPO, SRD5A2, FCGR2A, LEPR, CXCL8, MTR, YPEL2, DHX16, PCNA, CD74, DCAF13, GCK, PROX1, FGFR2, DDX39B, KCNQ3,
ERCC5, XRCC3, SMUG1, PXN, MDC1, AGT, ARAP1, MTOR, CTLA4, OPCML, CASP3, CABLES2, MIR373, MTNR1B, TP53, MAP3K4, KLLN, GYPA, HNF1A, INSIG2, POU1F1, PAPPA2, NQO2, RYK, DLL4,
FGF4, BIRC3, EP300, TLK2, HLA-A, GUCY2GP, LOX, TMEM67, SFTPD, IL10RA, BCL2L14, TLR10, COL12A1, CCNE1, MBD1, DHX9, ABCC1, RBBP8, SPP1, PSRC1, IL13, SERPINI2, TARBP2, EPHA2, ACE,
MIR146A, RIPK1, HSD17B3, UGT1A7, IGFBP5, ERCC2, EGFR, IFNAR2, LIF, ERG, NR5A2, MAPK8, CDC37, NOS2, RGS17, SERPINE1, OGG1, PPP2R2B, RAD21, FMR1, MPG, CDH1, IL4R, DPYD, TP53I3,
SPART, TNFRSF10B, EPHB4, PPP2R2A, GH2, HLA-B, PPARGC1A, LIN28B, BIRC5, NAT1, TGFB1, HSD17B2, MBD4, AKR1C3, COMT, HIF1AN, PARP1, IL17F, P2RX1, ATM, FAS, RN5S1@, BCL6, SOCS3, MMP3,
SLC30A8, NOS3, VEGFB, CD1A, HSPA1B, EML4, BAG6, BMAL1, PGR, NPAS2, PTGES, ESR2, IGFBP1, SHMT1, MIR100, BHLHE41, CDC16, GHSR, TACC3, CDX2, MYOF, NEK7, HUS1B, KDR, MTHFD2,
AKR7A3, UMPS, MMP1, TRIT1, TP73, ABCC2, FTO, APAF1, NRXN1
